SETDB1 (SET domain bifurcated histone lysine methyltransferase 1)
Homo sapiens, ChEA3 tissue library, prostate

Content: genes co-expressed with the factor in samples of this tissue

Co-expressed genes (300):
LYSMD1, CLK2, HCN3, ARHGEF11, ARNT, CELF3, DENND4B, SLC27A3, AL365181.1, LENEP, SNHG28, ANXA9, THEM5, SH2D2A, MSTO2P, C2CD4D, VSIG8, CDC42SE1, PI4KB, RP11-759F5.1, LRRC71, VPS45, TRIM46, PRPF3, FCER1A,
AIM2, RP11-216N14.5, MINDY1, FCRL6, TIPE2, RP11-216N14.7, UBE2L5, RPL7AP15, RP11-101O6.2, SLAMF8, CTD-2547L16.3, TMCO2, RP11-430H12.2, MIOX, RP5-849H19.2, ADAR, DCST1, CRTC2, RP4-728D4.3, PMF1, CTC-539A10.7, RP11-475E11.2, POU5F1P4, FOXI3, TSACC,
AQP10, UBE2D3P3, NADK, NTRK1, RPL26P9, CFAP45, MRPL53P1, DBIL5P2, TDRD10, C1orf56, RP11-403I13.10, CDNF, RP11-82K18.2, KRT17P5, CTBP2P8, RP4-717I23.2, VHLL, CYCSP52, S100A5, KRT17P7, RP11-569G9.7, FCRL3, HORMAD1, RP11-363H12.1, PBXIP1,
RP11-272L13.4, CD1C, RP11-603J24.7, VRTN, TUBBP10, METTL25B, RP1-21O18.3, RP11-175P13.3, RPL39P6, RXFP4, FABP2, PRUNE1, HSPE1P25, UTS2, FCGR1CP, PADI4, RP11-430G17.1, RP4-593M8.1, MROH7-TTC4, UBQLN4P1, GAPDHP32, AGO4, RPS3AP12, RP11-347J14.4, LINGO4,
SDHDP6, HSD3BP4, RP11-235D19.2, RP11-558F24.2, SEMA6C, UBE2Q1, RP11-182I10.2, FGR, AL360294.1, RP11-190A12.7, CXXC1P1, GNAT2, APOC1P1, ZDHHC18, ETV3L, RP4-620F22.3, FCGR1A, AC243756.1, CD1B, TTC24, RP11-540D14.8, MNDA, FCRL1, TNFRSF1B, AC242988.1,
CSF3R, RP5-1065J22.2, MT2P1, PADI6, RP11-272L13.2, MTX1LP, PRR27, RAD1P2, ELMOD1, CD1D, TNFSF11, ABC13-48559800H2.1, RP1-228H13.2, MAP2K4P1, H2BC20P, RP11-413E1.2, KRT8P45, S100A9, RPL5P4, GDPD2, TMEM221, SMAP2, OR10J2P, RP11-451O13.1, RP4-604A21.1,
CLCA3P, CTSS, RP5-892F13.2, CIMAP2, AKR1B10P2, CYCSP51, COX6CP13, CD1A, KCNAB2, MPTX1, RP5-1053E7.3, RP11-666A1.7, RP5-1118D24.2, CHIAP1, HMGN1P5, RPS13P2, RP5-908D6.1, NRBF2P3, TCF24, YTHDF2P1, CA14, CHTOP, CD53, RP11-404O13.4, PMF1-BGLAP,
C2orf80, ZNF687, ANKRD55, PRAMEF1, TCL1A, BLACE, DPPA2, ST8SIA6, FNDC7, TBX19, XCR1, PTAFR, CFAP52, THEMIS2, RP3-477M7.5, VPS72, NPM1P39, S100A7A, INKA2, AL138479.3, RP11-458I7.1, PIK3CD, PADI2, CIMIP5, CH17-270A2.2,
AMPD2, CD52, SPACA7, SLC2A3P2, FLT4, RP11-597G23.1, MEI1, RP3-476K8.4, NAP1L4P1, FTH1P22, SNTN, PRCC, DNAJB7, AL365202.1, INSRR, MTMR11, PFN1P8, PYGO2, IGHVII-28-2, HSPD1P6, S100A3, RP4-789D17.4, SNX27, SEC63P1, RP11-428G5.7,
PANO1, RP11-201O14.1, TMPRSS11BNL, PSMD8P1, S100A8, CIART, THEM4, INTS3, TSEN15P2, TERB2, LCK, RP11-680E19.1, RP11-460G11.2, SCNM1, GAD2, HMGB3P9, YY1AP1, ARHGEF2, GRID1, RIT1, RP11-124D2.7, HTR3B, GAPDHP33, RP11-182I10.1, FCRL2,
FLAD1, TARS2, NR0B2, RP11-492D6.3, KIF19, PNPLA1, RP11-382D8.5, PYHIN1, MPL, C1orf162, AK7, PRDM9, RP11-231P20.5, MYBPC3, XXBAC-BPG111L9.8, RPEP3, RP11-4K3__A.3, SLIRP-OT1, TDRKH, OTUD6A, XKR8, PRDM14, IMPG2, MT1XP1, FCGR1BP,
TMPRSS12, CYP7A1, BNIPL, BCAS2P2, WDTC1, DOCK8-AS1, BOLA1, CYP21A1P, SLC2A14, S100A4, SKOR2, BNIP3P37, LLNLF-173C4.2, RIMS3, VWC2, RP11-175B9.3, EFHB, NDE1P2, AC241377.1, CC2D1B, C1orf54, RPS6KA1, KRT18P59, KRT18P57, CD5L
